Organism: Homo sapiens
Source: Harmonizome dataset Achilles Cell Line Gene Essentiality Profiles
Set type: cell line
Association: gene-cell line associations by sensitivity of cell line to gene knockdown
Measurement: relative cell proliferation

Increased fitness (152):
NDN, UBC, UBA1, PTDSS1, ZMIZ1, PAK2, RPS12, ATF4, ACAD9, H2BW2, POLR2J, CYP2A13, ADCY3, RCOR3, KRT7, GPR141, HNRNPAB, ZNF611, CXCR3, BCCIP, ALX3, CDKL1, UBE2A, BMPR1A, PLRG1,
APC, DRP2, GMPR, IP6K3, GPR75, CCDC146, CDK2, GUCY2F, CYB5R3, SGPP1, MUC7, EGR1, PFDN1, GLUD2, ITGA7, BAG4, ADRB2, PSMD5, TBX21, PLAU, AFP, AKNA, PRKD1, SENP5, MS4A14,
PPP1R8, TRAPPC8, ONECUT1, TOMM40, MAN2B1, ADAM12, KLRC3, ZNF117, KRT8, MAPK1, AKT3, PLD2, PLAG1, SLC37A1, HOXC8, POM121C, ZFR, SPATS2L, ZFP64, SLC9A2, HSP90B1, NRF1, CCL5, SLC10A6, GALK2,
SNAPC1, SLC4A5, DPM1, PAX4, TRAFD1, TIMM8A, MAX, CCNB1IP1, KLRC2, ZNF91, UHMK1, ATP6V0C, NTF3, C4BPB, SHOX, SMAD4, PGF, OR3A2, HLA-DQB2, MGAT4C, KDM1A, ICOS, DNAI7, ZNF780B, CYP24A1,
SGO1, RIC8B, BRPF3, FAM131B, CD302, NCBP3, VPS29, PIR-FIGF, RASSF3, PSMF1, HSD17B2, OR7E5P, CCNG1, PAPOLG, PRB4, CLCNKB, ZNF793, CYP1A2, ATP10A, BCHE, ALDOC, ASF1B, CDH5, ZIM2, TSPAN17,
RANBP2, CARS1, YME1L1, SKI, ZNF485, MIS18BP1, CCNB1, GTF2F1, F2, PCDHB14, PRKAA1, GUCA2A, PI4KB, ZZEF1, RHOT1, PAK1IP1, BCL7A, OR8S1, RAX, TOPORS, ZNF8, ZNF449, ANP32B, TSHZ2, FXYD2,
ZKSCAN4, MEX3C

Decreased fitness (95):
- TFDP2 (transcription factor Dp-2)
- PRODH (proline dehydrogenase 1)
- AQP12A (aquaporin 12A)
- EGLN2 (egl-9 family hypoxia inducible factor 2)
- ADAMDEC1 (ADAM like decysin 1)
- TRPM3 (transient receptor potential cation channel subfamily M member 3)
- NOD2 (nucleotide binding oligomerization domain containing 2)
- CRELD1 (CRELD disulfide isomerase 1)
- ITPK1 (inositol-tetrakisphosphate 1-kinase)
- WNT2B (Wnt family member 2B)
- SLC35E2B (solute carrier family 35 member E2B)
- CAP1 (cyclase associated actin cytoskeleton regulatory protein 1)
- ADSL (adenylosuccinate lyase)
- XBP1 (X-box binding protein 1)
- DOCK5 (dedicator of cytokinesis 5)
- HNRNPR (heterogeneous nuclear ribonucleoprotein R)
- JMJD6 (jumonji domain containing 6, arginine demethylase and lysine hydroxylase)
- TTK (TTK protein kinase)
- BCAR3 (BCAR3 adaptor protein, NSP family member)
- DGKB (diacylglycerol kinase beta)
- WFDC10B (WAP four-disulfide core domain 10B)
- IL21 (interleukin 21)
- GTF2A1L (general transcription factor IIA subunit 1 like)
- CHRNG (cholinergic receptor nicotinic gamma subunit)
- XIAP (X-linked inhibitor of apoptosis)
- PCDHB4 (protocadherin beta 4)
- OPN1LW (opsin 1, long wave sensitive)
- GNB1L (G protein subunit beta 1 like)
- SPSB1 (splA/ryanodine receptor domain and SOCS box containing 1)
- PPP4R1L (protein phosphatase 4 regulatory subunit 1 like (pseudogene))
- HMGXB4 (HMG-box containing 4)
- SLC34A2 (solute carrier family 34 member 2)
- CIRSR (corepressor of RBPJ and splicing regulator)
- HOXC5 (homeobox C5)
- ASL (argininosuccinate lyase)
- SLC26A6 (solute carrier family 26 member 6)
- LDLRAP1 (low density lipoprotein receptor adaptor protein 1)
- ELL (elongation factor for RNA polymerase II)
- PRKAR2A (protein kinase cAMP-dependent type II regulatory subunit alpha)
- H1-7 (H1.7 linker histone)
- TRPV3 (transient receptor potential cation channel subfamily V member 3)
- IL4 (interleukin 4)
- DOP1A (DOP1 leucine zipper like protein A)
- USP17L4 (ubiquitin specific peptidase 17 like family member 4)
- STX6 (syntaxin 6)
- ERP29 (endoplasmic reticulum protein 29)
- STON1-GTF2A1L (STON1-GTF2A1L readthrough)
- CSK (C-terminal Src kinase)
- SYT11 (synaptotagmin 11)
- VRK3 (VRK serine/threonine kinase 3)
- GNAI2 (G protein subunit alpha i2)
- USP17L1 (ubiquitin specific peptidase 17 like family member 1)
- ZNF775 (zinc finger protein 775)
- GDF11 (growth differentiation factor 11)
- STAT3 (signal transducer and activator of transcription 3)
- PMF1 (polyamine modulated factor 1)
- FADS6 (fatty acid desaturase 6)
- NME6 (NME/NM23 nucleoside diphosphate kinase 6)
- IMMP2L (inner mitochondrial membrane peptidase subunit 2)
- RPA3 (replication protein A3)
- YWHAE (tyrosine 3-monooxygenase/tryptophan 5-monooxygenase activation protein epsilon)
- ACVR2B (activin A receptor type 2B)
- PLA2G7 (phospholipase A2 group VII)
- ADK (adenosine kinase)
- ALKBH7 (alkB homolog 7, RNA demethylase)
- ZNF84 (zinc finger protein 84)
- PAQR8 (progestin and adipoQ receptor family member 8)
- KCNJ11 (potassium inwardly rectifying channel subfamily J member 11)
- HECTD1 (HECT domain E3 ubiquitin protein ligase 1)
- DLL3 (delta like canonical Notch ligand 3)
- LDHB (lactate dehydrogenase B)
- SLC10A3 (solute carrier family 10 member 3)
- S1PR5 (sphingosine-1-phosphate receptor 5)
- CYBRD1 (cytochrome b reductase 1)
- MAP3K15 (mitogen-activated protein kinase kinase kinase 15)
- PRKD3 (protein kinase D3)
- CTSB (cathepsin B)
- CDK9 (cyclin dependent kinase 9)
- SLC2A11 (solute carrier family 2 member 11)
- HPD (4-hydroxyphenylpyruvate dioxygenase)
- JUP (junction plakoglobin)
- PTPRC (protein tyrosine phosphatase receptor type C)
- ESRRA (estrogen related receptor alpha)
- YWHAQ (tyrosine 3-monooxygenase/tryptophan 5-monooxygenase activation protein theta)
- EPC1 (enhancer of polycomb 1)
- DHX36 (DEAH-box helicase 36)
- CDK10 (cyclin dependent kinase 10)
- TMED3 (transmembrane p24 trafficking protein 3)
- SLC16A12 (solute carrier family 16 member 12)
- ERBIN (erbb2 interacting protein)
- TOP2A (DNA topoisomerase II alpha)
- SLAMF7 (SLAM family member 7)
- PPP2R5A (protein phosphatase 2 regulatory subunit B'alpha)
- BCKDHA (branched chain keto acid dehydrogenase E1 subunit alpha)
- ZBTB33 (zinc finger and BTB domain containing 33)

Gene set: SNUC2A
disease: colorectal carcinoma (Cell Line Ontology, CLO_0009104)
